Organism: Homo sapiens
Source: Harmonizome dataset GO Biological Process Annotations 2015
Set type: biological process

Genes (27):
ASNS, CTSV, CYP11A1, CYP17A1, EGR1, EGR2, EGR3, EGR4, GATA4, GATA6, GJB2, HMGCS1, ICAM1, INHBA, ITGA3, ITGB1, LHCGR, MAS1, NOTCH1, NSMF, PAX8, POR, SLC5A5, SRD5A2, STAR,
TGFBR3, WT1

Set: response to gonadotropin
Any process that results in a change in state or activity of a cell or an organism (in terms of movement, secretion, enzyme production, gene expression, etc.) as a result of a gonadotropin stimulus. (Gene Ontology, GO_0034698)
Link: http://amigo.geneontology.org/amigo/term/GO:0034698
